Organism: Mus musculus
Source: Rat Genome Database disease ontology annotations
Evidence codes: IMP mutant phenotype; ISO sequence orthology

Genes annotated directly (3):
- Gp6 (glycoprotein 6 platelet): exacerbates, IMP PMID:21258336
- Mdm2 (MDM2 proto-oncogene): treatment, ISO PMID:34334113
- Zeb2 (zinc finger E-box binding homeobox 2): ISO PMID:34334113 | treatment, ISO PMID:34334113

Disease: Intracranial Subdural Hematoma
Accumulation of blood in the SUBDURAL SPACE over the CEREBRAL HEMISPHERE.
Identifier: DOID:9003292
Synonyms: cranial subdural hematoma; intracranial subdural hematomas; traumatic intracranial subdural hematoma
Parent terms: is a Subdural Hematoma
